chorismate lyase activity
Pseudomonas aeruginosa PAO1, Gene Ontology annotations

Catalysis of the reaction: chorismate = 4-hydroxybenzoate + pyruvate.

Identifier: GO:0008813
Synonyms: 4-hydroxybenzoate synthetase activity; chorismate pyruvate lyase activity
Parent terms: is a oxo-acid-lyase activity
Aspect: molecular function
Evidence codes: IBA biological aspect of ancestor; IEA electronic annotation

Genes annotated directly (1):
- PA5357 (hypothetical protein): enables, IEA; IBA
